Restless Leg Syndrome
Homo sapiens, Enrichr library MAGMA Drugs and Diseases

Set type: genes mapped to variants associated with a trait
Resource: https://github.com/nybell/drugsets/tree/main/DATA/GENESETS

Genes (39):
- GRIN2A (glutamate ionotropic receptor NMDA type subunit 2A)
- CACNA1A (calcium voltage-gated channel subunit alpha1 A)
- CACNA2D1 (calcium voltage-gated channel auxiliary subunit alpha2delta 1)
- CACNG1 (calcium voltage-gated channel auxiliary subunit gamma 1)
- GRIN3B (glutamate ionotropic receptor NMDA type subunit 3B)
- CACNA1G (calcium voltage-gated channel subunit alpha1 G)
- CACNA2D2 (calcium voltage-gated channel auxiliary subunit alpha2delta 2)
- CACNA1F (calcium voltage-gated channel subunit alpha1 F)
- CACNG2 (calcium voltage-gated channel auxiliary subunit gamma 2)
- GRIN2C (glutamate ionotropic receptor NMDA type subunit 2C)
- CACNG8 (calcium voltage-gated channel auxiliary subunit gamma 8)
- CACNA1H (calcium voltage-gated channel subunit alpha1 H)
- CACNB4 (calcium voltage-gated channel auxiliary subunit beta 4)
- GRIN3A (glutamate ionotropic receptor NMDA type subunit 3A)
- KCNQ5 (potassium voltage-gated channel subfamily Q member 5)
- CACNA1C (calcium voltage-gated channel subunit alpha1 C)
- GRIN2D (glutamate ionotropic receptor NMDA type subunit 2D)
- ENO2 (enolase 2)
- CACNG7 (calcium voltage-gated channel auxiliary subunit gamma 7)
- CACNG3 (calcium voltage-gated channel auxiliary subunit gamma 3)
- ADORA1 (adenosine A1 receptor)
- GRIN1 (glutamate ionotropic receptor NMDA type subunit 1)
- CACNA1S (calcium voltage-gated channel subunit alpha1 S)
- CACNG5 (calcium voltage-gated channel auxiliary subunit gamma 5)
- CACNA2D4 (calcium voltage-gated channel auxiliary subunit alpha2delta 4)
- CACNA2D3 (calcium voltage-gated channel auxiliary subunit alpha2delta 3)
- CACNA1D (calcium voltage-gated channel subunit alpha1 D)
- CACNG4 (calcium voltage-gated channel auxiliary subunit gamma 4)
- CACNB3 (calcium voltage-gated channel auxiliary subunit beta 3)
- CACNA1I (calcium voltage-gated channel subunit alpha1 I)
- NOS1 (nitric oxide synthase 1)
- GRIN2B (glutamate ionotropic receptor NMDA type subunit 2B)
- CACNB1 (calcium voltage-gated channel auxiliary subunit beta 1)
- CACNB2 (calcium voltage-gated channel auxiliary subunit beta 2)
- ABCB1 (ATP binding cassette subfamily B member 1)
- CACNA1B (calcium voltage-gated channel subunit alpha1 B)
- CACNG6 (calcium voltage-gated channel auxiliary subunit gamma 6)
- CACNA1E (calcium voltage-gated channel subunit alpha1 E)
- KCNQ3 (potassium voltage-gated channel subfamily Q member 3)
